intracellular non-membrane-bounded organelle
Homo sapiens, Harmonizome dataset GO Cellular Component Annotations 2015

Organized structure of distinctive morphology and function, not bounded by a lipid bilayer membrane and occurring within the cell. Includes ribosomes, the cytoskeleton and chromosomes. (Gene Ontology, GO_0043232)

Link: http://amigo.geneontology.org/amigo/term/GO:0043232
Set type: cellular component

Genes (2362):
AAAS, AATF, ABCB8, ABCF1, ABHD14B, ABHD5, ABI1, ABI2, ABL1, ABL2, ABLIM1, ABLIM2, ABRA, ABT1, ABTB1, ACACA, ACADVL, ACAT2, ACIN1, ACOT13, ACOX1, ACSL3, ACSL4, ACSL5, ACTA1,
ACTA2, ACTB, ACTBL2, ACTG1, ACTG2, ACTL6B, ACTL7A, ACTL7B, ACTL8, ACTL9, ACTN1, ACTN2, ACTN4, ACTR1A, ACTR1B, ACTR2, ACTR3, ACTR6, ACTRT1, ACTRT2, ACTRT3, ADAM17, ADAM8, ADAR, ADARB1,
ADCY10, ADD1, ADD3, AEN, AFAP1, AFAP1L1, AFF4, AGAP2, AGBL2, AGBL4, AGBL5, AGO1, AGO2, AGO3, AGO4, AGPS, AHCTF1, AHI1, AHNAK, AIF1L, AIFM2, AJUBA, AK6, AK9, AKAP12,
AKAP4, AKAP8, AKAP9, AKT1, AKTIP, ALDOA, ALDOC, ALKBH2, ALKBH8, ALMS1, ALOX15, ALOX15B, ALS2, AMPH, ANAPC11, ANG, ANK1, ANK2, ANK3, ANKRA2, ANKRD1, ANKRD23, ANKRD26, ANLN, ANP32B,
ANXA11, ANXA2, AOPEP, APBB1IP, APBB3, APC, APC2, APEX1, APEX2, APOB, APOBEC3F, APOBEC3G, APOBEC3H, APOD, APTX, ARAP3, ARC, ARFGAP2, ARFGEF1, ARHGAP21, ARHGAP24, ARHGAP26, ARHGAP32, ARHGAP35, ARHGAP39,
ARHGAP6, ARHGDIA, ARHGDIB, ARHGEF10, ARHGEF2, ARHGEF25, ARID3A, ARID5A, ARL2, ARL2BP, ARL3, ARL4A, ARL4D, ARL6IP4, ARPC1A, ARPC1B, ARPC2, ARPC3, ARPC5, ASH1L, ASPM, ASZ1, ATAD3A, ATAT1, ATF3,
ATF7IP2, ATG2A, ATG2B, ATM, ATP5F1B, ATP6V0D1, ATP6V1D, ATR, ATXN1L, ATXN2, ATXN2L, ATXN7, AUNIP, AURKA, AURKB, AURKC, AVIL, AXIN2, B9D1, B9D2, BAIAP2, BAIAP2L1, BANF1, BARD1, BARX2,
BASP1, BAZ1A, BAZ1B, BAZ2A, BBS1, BBS4, BBS7, BCAP31, BCAR1, BCAS2, BCAS3, BCL2L1, BCL9L, BCLAF1, BFSP1, BHLHE40, BICD1, BICD2, BICDL1, BIN1, BIN2, BIRC2, BIRC5, BLM, BLOC1S2,
BMAL1, BMAL2, BMERB1, BMS1, BOD1, BOD1L2, BRCA1, BRCA2, BRD4, BRIX1, BRK1, BRSK1, BRSK2, BRWD1, BSN, BTBD1, BTBD10, BTBD2, BTBD6, BTD, BTN3A3, BUB1, BUB1B, BUB3, BUD23,
BYSL, C10orf90, C15orf62, C1D, C1QBP, C2CD3, C2CD4B, C6orf89, C9orf72, CA9, CABP1, CABYR, CALCOCO2, CALD1, CAMK2N2, CAMK4, CAMSAP2, CAMSAP3, CANX, CAP1, CAPG, CAPN2, CAPN3, CAPRIN1, CAPRIN2,
CAPZA1, CAPZA2, CAPZA3, CAPZB, CARF, CARHSP1, CASK, CASP8, CASS4, CATIP, CAV1, CBFA2T3, CBX1, CBX3, CBX5, CC2D2A, CCDC106, CCDC110, CCDC137, CCDC14, CCDC15, CCDC28B, CCDC39, CCDC6, CCDC61,
CCDC77, CCDC78, CCDC8, CCDC85B, CCDC86, CCDC92, CCHCR1, CCNA1, CCNB1, CCNB2, CCND2, CCNF, CCNL2, CCNT1, CCP110, CCSAP, CCSER2, CCT3, CCT4, CCT5, CCT8, CD2AP, CDC14A, CDC14B, CDC16,
CDC20, CDC25B, CDC27, CDC42, CDC42BPB, CDC42EP1, CDC42EP2, CDC42EP3, CDC42EP4, CDC42EP5, CDC42SE1, CDC42SE2, CDC45, CDC5L, CDC7, CDCA2, CDCA5, CDCA7L, CDCA8, CDH1, CDK1, CDK12, CDK16, CDK2, CDK4,
CDK5, CDK5R1, CDK5RAP2, CDK5RAP3, CDK6, CDKL2, CDKN2AIP, CDV3, CDX2, CENPA, CENPB, CENPC, CENPE, CENPF, CENPH, CENPI, CENPK, CENPM, CENPN, CENPO, CENPQ, CENPT, CENPU, CENPV, CENPW,
CEP104, CEP112, CEP120, CEP126, CEP128, CEP131, CEP135, CEP152, CEP162, CEP164, CEP170, CEP19, CEP20, CEP250, CEP290, CEP295, CEP350, CEP41, CEP43, CEP44, CEP55, CEP57, CEP63, CEP68, CEP70,
CEP72, CEP76, CEP78, CEP83, CEP85, CEP85L, CEP89, CEP95, CEP97, CERKL, CETN1, CETN2, CETN3, CFAP20, CFAP221, CFAP46, CFAP74, CFDP1, CFL1, CFL2, CHAMP1, CHCHD1, CHD2, CHD3, CHD4,
CHD7, CHEK1, CHMP1A, CHP1, CHTOP, CIAO2B, CIAPIN1, CIB1, CIDEA, CIDEB, CIDEC, CIRBP, CIT, CKAP2, CKAP2L, CKAP4, CKAP5, CLASP1, CLASP2, CLIC4, CLIC5, CLIP1, CLK3, CLNS1A, CLOCK,
CLPX, CLTC, CLTCL1, CMPK1, CNN1, CNN2, CNN3, CNOT1, CNOT12, CNOT3, CNOT7, CNOT9, CNTLN, CNTRL, CNTROB, COG7, COIL, COP1, CORO1A, CORO1B, CORO1C, CORO2A, CORO2B, CORO6, COTL1,
CPAP, CPEB1, CPS1, CPT2, CRACR2A, CRBN, CRIPT, CRK, CRMP1, CROCC, CRYAB, CRYL1, CSNK1A1, CSNK1D, CSPP1, CSRP3, CSTB, CTAG2, CTCF, CTDP1, CTNNA1, CTNNA2, CTNNA3, CTNNAL1, CTNNB1,
CTNS, CTSB, CTSV, CTTN, CTTNBP2NL, CUL7, CUTC, CYB5R3, CYLD, DAB2, DACH1, DAG1, DAP3, DAPK1, DAXX, DBN1, DBNL, DBT, DCAF1, DCAF12, DCAF13, DCAF17, DCLK2, DCLRE1A, DCLRE1B,
DCP1A, DCP1B, DCP2, DCTN1, DCTN2, DCTN3, DCTN4, DCTN5, DCTN6, DCX, DDAH2, DDX1, DDX11, DDX17, DDX18, DDX20, DDX21, DDX23, DDX24, DDX25, DDX28, DDX31, DDX3X, DDX4, DDX47,
DDX5, DDX50, DDX51, DDX52, DDX54, DDX56, DDX6, DDX60, DEAF1, DEDD, DEDD2, DEK, DENND2A, DEUP1, DFFA, DFFB, DGAT2, DGCR8, DGKQ, DHCR24, DHX15, DHX30, DHX33, DHX37, DHX9,
DIAPH1, DIAPH2, DIDO1, DIMT1, DIS3, DIS3L, DIS3L2, DISC1, DKC1, DLC1, DLG4, DLGAP5, DMC1, DMD, DMP1, DMRTC2, DMTN, DNA2, DNAH9, DNAI1, DNAJB1, DNAJB9, DNAJC14, DNAJC21, DNAJC24,
DNAJC7, DNMBP, DNMT3A, DNTTIP1, DNTTIP2, DOCK2, DOCK4, DPF2, DRC1, DROSHA, DRP2, DST, DSTN, DTL, DYNC1H1, DYNC1I1, DYNC1I2, DYNC1LI1, DYNC1LI2, DYNC2I2, DYNLL1, DYNLL2, DYNLRB1, DYNLT1, DYNLT3,
DZIP1, DZIP1L, E2F5, E4F1, EBNA1BP2, ECPAS, ECT2, EDA, EDC3, EDC4, EDF1, EED, EEF1A1, EEF1D, EFHC1, EHD1, EHMT1, EHMT2, EIF1AD, EIF2AK2, EIF2AK4, EIF2S1, EIF3A, EIF4E, EIF6,
ELL2, ELL3, ELMO1, ELMO2, ELMO3, ELMOD1, ELMOD2, ELMOD3, ELP1, ELP3, EMC2, EME1, EMG1, EML2, EML4, ENC1, ENDOV, ENKD1, EPB41, EPB41L1, EPB41L3, EPB41L4A, EPB41L4B, EPB41L5, EPB42,
EPPK1, ERAL1, ERC2, ERCC2, ERCC5, ERCC6, ERCC6L, ERGIC2, ERI1, ERI2, ERI3, ERMN, ESCO2, ESF1, ESPL1, ESRRA, ETV4, ETV6, EVC2, EVI5, EVL, EVPL, EWSR1, EXOSC1, EXOSC10,
EXOSC2, EXOSC3, EXOSC4, EXOSC5, EXOSC6, EXOSC7, EXOSC8, EXOSC9, EYA2, EYA3, EZR, F11R, FAAH, FAAP100, FAAP20, FABP4, FAF2, FAM161A, FAM193B, FAM32A, FAM9A, FANCA, FANCD2, FANCG, FARP1,
FARP2, FBF1, FBL, FBXL7, FBXO11, FBXO25, FBXO32, FBXO5, FBXW11, FBXW7, FCF1, FEN1, FER, FERMT3, FES, FEZ1, FGD1, FGD2, FGD3, FGD4, FGD5, FGD6, FGF1, FGF13, FGF18,
FGF22, FGR, FHL2, FIGNL1, FILIP1, FLNA, FLNB, FLNC, FMN2, FMR1, FMR1NB, FNBP1, FNBP1L, FOXA1, FOXJ2, FOXK1, FRG1, FRMD1, FRMD3, FRMD4A, FRMD4B, FRMD5, FRMD6, FRMD7, FRMD8,
FRMPD1, FRMPD2, FRMPD3, FRMPD4, FSCN1, FSCN2, FSCN3, FTCD, FTSJ3, FUZ, FXR1, FYB1, G0S2, G2E3, G3BP1, G6PD, GABARAP, GAN, GAPDH, GAR1, GAS2L1, GAS2L2, GAS2L3, GATA3, GCFC2,
GCN1, GDPD2, GEM, GEMIN2, GEMIN4, GEN1, GET3, GGN, GIMAP2, GIMAP7, GJA1, GNAI1, GNAI2, GNAI3, GNL2, GNL3, GNL3L, GOLGA3, GORAB, GPBP1, GPHN, GPRC5B, GRB2, GRB7, GRSF1,
GRWD1, GSK3B, GSN, GTF2B, GTF2E1, GTF2F2, GTF2H5, GTF3C1, GTPBP10, GTPBP4, GYPC, GYS2, GZF1, H1-0, H1-10, H1-6, H1-8, H2AX, H2AZ1, HADHA, HADHB, HAND1, HAP1, HARBI1, HASPIN,
HAUS1, HAUS2, HAUS3, HAUS4, HAUS5, HAUS6, HAUS7, HAUS8, HAX1, HDAC8, HEATR1, HELQ, HENMT1, HEPACAM2, HERC2, HIF1A, HILPDA, HINFP, HINT1, HINT2, HINT3, HIP1, HIP1R, HIRIP3, HJURP,
HLTF, HMG20B, HMGA2, HMGB1, HMGB2, HMGB3, HMGB4, HMGN5, HMOX1, HNRNPA1, HNRNPK, HNRNPM, HNRNPR, HNRNPU, HOMER2, HOMEZ, HOOK2, HOOK3, HORMAD1, HORMAD2, HOXA13, HOXC8, HP1BP3, HSBP1, HSCB,
HSD17B11, HSD17B13, HSPA14, HSPA6, HSPA8, HSPA9, HSPB1, HSPB7, HTRA2, HUS1, HUS1B, HYLS1, ID2, ID3, IDH3G, IDO1, IFI16, IFIT5, IFT140, IFT20, IFT22, IFT25, IFT27, IFT38, IFT43,
IFT46, IFT52, IFT54, IFT56, IFT57, IFT74, IFT80, IFT81, IFT88, IGF2BP1, IGF2BP2, IK, IKBKG, IL33, IL37, ILF2, ILF3, IMP3, IMP4, INA, INCENP, ING3, INO80B, INO80C, INO80E,
INPP5E, INPPL1, INTS6, INTS7, INVS, IP6K1, IP6K2, IPMK, IPO5, IQCB1, IQGAP1, IQGAP2, IRAG2, IRAK1, ISG20, ISG20L2, IST1, ITGB1BP1, ITGB3BP, ITPR1, ITPR3, ITSN2, IVNS1ABP, JAK1, JAK2,
JAK3, JMJD6, JMY, JTB, JUN, JUP, KALRN, KANSL1, KANSL3, KARS1, KAT2A, KAT2B, KAT5, KAT6A, KAT7, KAT8, KATNA1, KATNB1, KATNBL1, KAZN, KBTBD8, KCNJ8, KDM2A, KDM2B, KDM4A,
KDM5A, KDM7A, KHSRP, KIAA0586, KIAA0753, KICS2, KIF11, KIF13A, KIF15, KIF18A, KIF18B, KIF20A, KIF20B, KIF22, KIF23, KIF24, KIF2A, KIF2B, KIF2C, KIF3A, KIF3B, KIF4A, KIF9, KIFAP3, KIFBP,
KIFC1, KIFC3, KITLG, KIZ, KLHL1, KLHL17, KLHL2, KLHL20, KLHL21, KLHL22, KLHL27, KLHL3, KLHL4, KLHL41, KLHL42, KLHL5, KLHL7, KLK6, KMT5A, KNL1, KNOP1, KNSTRN, KNTC1, KPTN, KRI1,
KRR1, KRT1, KRT13, KRT16, KRT18, KRT2, KRT24, KRT77, KRT8, KY, L3MBTL1, LANCL2, LARP4B, LAS1L, LASP1, LCP1, LDB3, LDOC1, LEO1, LIG4, LIMA1, LIMD1, LIN28A, LIN28B, LIPE,
LLGL1, LMLN, LOC81691, LONP1, LOXL2, LPCAT1, LPCAT2, LPXN, LRIF1, LRP1, LRPPRC, LRRC10, LRRC26, LRRC45, LRRC59, LRRCC1, LRRFIP1, LSM1, LSM14A, LSM6, LSP1, LSS, LY6K, LYAR, LYST,
LZTS2, LZTS3, MACF1, MACROH2A1, MACROH2A2, MAD1L1, MAD2L1, MAD2L1BP, MAD2L2, MAEA, MAEL, MAF1, MAK, MAK16, MALT1, MAP10, MAP1S, MAP2, MAP2K5, MAP2K6, MAP3K11, MAP4, MAP7, MAP7D1, MAP7D2,
MAP7D3, MAPK1, MAPK3, MAPKAPK2, MAPRE1, MAPRE2, MAPT, MARCKS, MARK1, MARK4, MARVELD1, MAST1, MAST2, MASTL, MBD6, MBIP, MBNL1, MCF2, MCIDAS, MCM10, MCM2, MCM3, MCRS1, MDC1, MDFIC,
MDH1, MDM2, MDN1, MEAF6, MED1, MED12, MED27, MED28, MEIOB, METAP1, METTL1, METTL17, MEX3A, MEX3B, MFN2, MIB1, MICAL3, MID1, MID1IP1, MIDN, MIF4GD, MISP, MKI67, MKKS, MKNK2,
MKS1, MLLT1, MLPH, MMS19, MOB2, MORC3, MORF4L2, MOV10, MPG, MPHOSPH10, MPHOSPH6, MPHOSPH8, MPHOSPH9, MPLKIP, MPP1, MPRIP, MPZL2, MRI1, MRM2, MRO, MRPL11, MRPL13, MRPL14, MRPL18, MRPL19,
MRPL2, MRPL20, MRPL21, MRPL23, MRPL24, MRPL28, MRPL30, MRPL32, MRPL34, MRPL35, MRPL37, MRPL38, MRPL39, MRPL4, MRPL40, MRPL43, MRPL44, MRPL46, MRPL48, MRPL49, MRPL50, MRPL51, MRPL53, MRPL54, MRPL57,
MRPL9, MRPS10, MRPS12, MRPS14, MRPS22, MRPS23, MRPS25, MRPS27, MRPS30, MRPS31, MRPS34, MRPS9, MRTO4, MSH2, MSH3, MSH6, MSN, MSRA, MSRB1, MTBP, MTCL1, MTDH, MTERF1, MTERF2, MTG1,
MTG2, MTREX, MTRR, MTSS1, MTUS1, MTUS2, MUS81, MVB12A, MVP, MXI1, MYADM, MYBBP1A, MYBPC1, MYC, MYCBP, MYCBP2, MYH1, MYH10, MYH11, MYH13, MYH15, MYH2, MYH4, MYH6, MYH9,
MYL1, MYL2, MYLIP, MYLK3, MYO10, MYO18B, MYO1A, MYO1C, MYO1E, MYO1F, MYO9B, MYOD1, MYOT, MYOZ1, MYOZ2, MYRIP, MYSM1, MZT1, MZT2A, MZT2B, N4BP1, NAA10, NAA11, NANOG, NANOS2,
NANOS3, NARF, NAT10, NBAS, NBN, NCAPD2, NCAPG, NCAPH2, NCF2, NCK1, NCOA5, NDC80, NDE1, NDEL1, NDN, NDOR1, NDRG1, NDRG2, NEB, NEDD1, NEDD9, NEIL1, NEK1, NEK11, NEK2,
NEK8, NES, NEURL4, NEXN, NF1, NF2, NFATC2, NFATC3, NFATC4, NFE2, NFE2L2, NFIB, NFIC, NFKBIL1, NFS1, NGDN, NHERF1, NHP2, NIBAN2, NIFK, NIN, NIP7, NIT2, NKRF, NLE1,
NLRP5, NMD3, NME7, NME9, NMT1, NOAZFP, NOC2L, NOC3L, NOC4L, NOCT, NOD2, NOL10, NOL11, NOL12, NOL3, NOL4, NOL6, NOL7, NOL8, NOL9, NOLC1, NOM1, NONO, NOP10, NOP14,
NOP16, NOP2, NOP53, NOP56, NOP58, NOS1, NOS2, NOS3, NOSTRIN, NOTCH3, NOVA1, NOX4, NPFFR2, NPHP1, NPHP4, NPM1, NPM3, NPNT, NR0B1, NR1I3, NRIP1, NSA2, NSD1, NSD2, NSD3,
NSDHL, NSFL1C, NSMF, NSUN2, NSUN5, NUAK1, NUB1, NUBP2, NUCB1, NUCLEOLIN, NUDCD2, NUDT16, NUDT21, NUF2, NUFIP1, NUFIP2, NUMA1, NUP107, NUP133, NUP153, NUP160, NUP35, NUP37, NUP43, NUP85,
NUP98, NUSAP1, NVL, OASL, OBSCN, OBSL1, ODAD2, ODAD3, ODF2, ODF2L, OFD1, OGFOD1, OLA1, ONECUT2, OPHN1, ORC1, ORC2, ORC4, OSBP, OXR1, P3H4, PA2G4, PABPC1, PABPC4, PACSIN2,
PADI6, PAFAH1B1, PAFAH1B2, PAK1IP1, PALLD, PAN2, PAN3, PARD3, PARN, PARP1, PARP10, PARP2, PARP3, PARVA, PARVB, PARVG, PATL1, PATL2, PAWR, PBRM1, PBX4, PCDHB4, PCGF5, PCIF1, PCLO,
PCM1, PCNA, PCNT, PDCD11, PDE4D, PDE4DIP, PDE6D, PDLIM1, PDLIM2, PDLIM3, PDLIM5, PDLIM7, PDS5A, PDS5B, PDXP, PEAK1, PELP1, PER2, PES1, PEX14, PFDN2, PFN1, PFN2, PFN3, PFN4,
PGM1, PGRMC1, PHAX, PHC3, PHF12, PHF2, PHF6, PHF8, PHLDA1, PHLDB2, PHTF1, PIBF1, PICK1, PIMREG, PIN4, PINK1, PINX1, PITPNM1, PITX1, PIWIL1, PIWIL2, PIWIL4, PKD2, PKHD1, PKN2,
PKNOX2, PKP4, PLA2G3, PLEC, PLEK2, PLEKHA7, PLEKHH1, PLEKHH2, PLEKHH3, PLIN1, PLIN2, PLIN3, PLIN4, PLIN5, PLK1, PLK2, PLK3, PLK4, PLK5, PLSCR1, PML, PMS2, PNKP, PNMA1, PNMA2,
PNMA3, PNO1, PNP, PNPLA2, PNRC2, POC1A, POC1B, POC5, POLA1, POLDIP2, POLG, POLG2, POLN, POLR1A, POLR1B, POLR1E, POLR1F, POLR1G, POLR2A, POLR2C, POLR2D, POLR2F, POLR2G, POLR3H, POLRMT,
POU6F1, PPID, PPL, PPM1E, PPP1CA, PPP1CB, PPP1CC, PPP1R12A, PPP1R18, PPP1R26, PPP1R42, PPP1R7, PPP1R9A, PPP1R9B, PPP2CA, PPP2R1A, PPP2R2B, PPP2R3C, PPP4R2, PQBP1, PRC1, PRDM7, PRDM9, PRDX1, PREPL,
PRKACA, PRKACB, PRKAR2A, PRKAR2B, PRKCE, PRKCI, PRKDC, PRKRIP1, PRMT2, PRMT3, PRMT7, PROCR, PRP4K, PRPF19, PRRX1, PSAP, PSEN1, PSEN2, PSMA1, PSMA2, PSMA4, PSMA6, PSMB3, PSMB5, PSMC2,
PSMC3, PSMD10, PSPC1, PSRC1, PSTPIP2, PTBP1, PTK2, PTK2B, PTP4A1, PTPN12, PTPN13, PTPN14, PTPN21, PTPN3, PTPN4, PTPN6, PTPN7, PUM2, PUM3, PUS1, PWP1, PYCARD, PYM1, RAB11FIP3, RAB22A,
RAB29, RAB3IP, RAB5A, RAB5C, RAB6C, RAB8A, RABGAP1, RABL6, RAC1, RACGAP1, RACK1, RAD1, RAD18, RAD21, RAD21L1, RAD51, RAD51D, RAE1, RAI14, RAN, RANGAP1, RAP1B, RAP1GAP2, RAPH1, RAPSN,
RARA, RASL10A, RASL11A, RASSF1, RB1, RBBP5, RBBP6, RBBP8, RBBP9, RBL2, RBM15B, RBM19, RBM28, RBM34, RBM39, RBM4, RBM4B, RBPJ, RC3H1, RC3H2, RCC1, RCC2, RCL1, RCN2, RDM1,
RDX, REC8, RECQL5, RELL1, REPIN1, REV3L, REXO2, REXO4, RFC1, RFLNB, RGCC, RGS12, RGS14, RGS2, RHBG, RHNO1, RHOA, RHOF, RHOU, RIC8B, RIF1, RIGI, RILPL1, RILPL2, RIN1,
RINL, RIOX1, RIOX2, RIPK2, RIPOR2, RITA1, RMDN1, RND1, RNF111, RNF128, RNF19A, RNF20, RNF213, RNF8, RNMT, ROCK1, ROCK2, RP2, RPAIN, RPAP2, RPF1, RPF2, RPGR, RPGRIP1L, RPL10A,
RPL11, RPL13, RPL13A, RPL15, RPL18, RPL19, RPL21, RPL22L1, RPL23, RPL23A, RPL27, RPL28, RPL3, RPL32, RPL34, RPL35, RPL36, RPL36A, RPL3L, RPL4, RPL5, RPL6, RPL7, RPL7A, RPL7L1,
RPL8, RPL9, RPLP0, RPP21, RPS10, RPS11, RPS13, RPS14, RPS17, RPS18, RPS19, RPS19BP1, RPS2, RPS23, RPS24, RPS25, RPS27, RPS27A, RPS27L, RPS3, RPS3A, RPS4X, RPS4Y2, RPS6, RPS6KA1,
RPS6KA2, RPS6KA6, RPS6KL1, RPS7, RPS9, RRBP1, RREB1, RRN3, RRP1, RRP12, RRP15, RRP1B, RRP36, RRP8, RRP9, RRS1, RSAD2, RSL1D1, RSL24D1, RSPH4A, RSPH9, RTF1, RUNX3, RUSC1, S100A12,
S100A14, S100A16, S100A3, S100A8, S100A9, SAP30BP, SAP30L, SAPCD2, SASS6, SBDS, SCAF11, SCCPDH, SCIN, SCLT1, SCNN1A, SCNN1D, SCO1, SCO2, SDAD1, SDCBP, SDCCAG8, SDR9C7, SEC13, SEC62, SEH1L,
SELE, SELENBP1, SENP3, SENP5, SEPTIN10, SEPTIN12, SEPTIN14, SEPTIN2, SEPTIN3, SEPTIN4, SEPTIN5, SEPTIN6, SEPTIN7, SEPTIN8, SEPTIN9, SERGEF, SERP1, SERPINB13, SETD1A, SETD1B, SETD2, SETD7, SETDB2, SETMAR, SETX,
SF1, SFI1, SGCA, SGCB, SGCD, SGCE, SGCG, SGCZ, SGO1, SGO2, SH3GL1, SH3KBP1, SH3PXD2A, SH3PXD2B, SHMT2, SHQ1, SHROOM2, SHROOM3, SHROOM4, SIGMAR1, SIN3A, SIN3B, SIPA1, SIPA1L1, SIRT1,
SIRT2, SIRT6, SIRT7, SIX1, SKA1, SKI, SKP2, SLAIN2, SLC16A1, SLC16A3, SLC1A4, SLC25A5, SLC29A2, SLC2A1, SLC30A5, SLC30A9, SLC4A1, SLC7A11, SLC7A5, SLF1, SMAD4, SMARCA2, SMARCA4, SMARCA5, SMARCB1,
SMARCC1, SMARCE1, SMC1A, SMC2, SMC3, SMC6, SMCHD1, SMG6, SMG7, SMNDC1, SMTN, SMUG1, SNAP29, SNAPC3, SNAPC5, SNAPIN, SNCA, SNCG, SNRPA, SNRPB2, SNTA1, SNTB1, SNTG1, SNTG2, SNU13,
SNX10, SNX15, SOCS7, SOD2, SORBS1, SORBS2, SORBS3, SP110, SP4, SPAG1, SPAG16, SPAG4, SPAG5, SPAG6, SPART, SPAST, SPATA2, SPATA22, SPATA24, SPATA7, SPATC1, SPATS2L, SPC24, SPC25, SPECC1L,
SPEF1, SPG11, SPICE1, SPIDR, SPIN1, SPIRE1, SPIRE2, SPMIP4, SPOUT1, SPRN, SPRTN, SPRY2, SPTA1, SPTAN1, SPTB, SPTBN1, SQSTM1, SRA1, SRCIN1, SREBF2, SRP14, SRP19, SRP54, SRP68, SRP72,
SRPK2, SRSF5, SRSF9, SS18L1, SSBP1, SSH1, SSH2, SSH3, SSNA1, SSRP1, STAG1, STAG2, STAG3, STARD13, STARD9, STAT1, STAU1, STAU2, STIL, STK17B, STK24, STK26, STK35, STK38L, STK39,
STN1, STOM, STOML2, STON2, STOX1, STRA13, STRBP, STUB1, STX16, STX1B, STXBP4, SUB1, SUGT1, SUMO1, SUMO3, SUN2, SUPT16H, SUPT20H, SUPV3L1, SURF2, SURF6, SUV39H1, SUZ12, SVIL, SYCE3,
SYCP3, SYMPK, SYNE1, SYNE2, SYNM, SYNPO, SYNPO2, SYNPO2L, SYTL4, TACC1, TACC2, TACC3, TADA2A, TADA3, TAF13, TAF15, TAF1A, TAF4B, TAF5, TAOK2, TARS1, TAX1BP3, TBC1D31, TBCA, TBCB,
TBCC, TBCCD1, TBCEL, TBL3, TCEA1, TCEA2, TCERG1, TCHH, TCHP, TCOF1, TCP1, TCTN1, TCTN2, TDP2, TDRD1, TDRD5, TDRD6, TDRD7, TDRD9, TDRKH, TEC, TEFM, TENM1, TENT4B, TERF1,
TERF2IP, TERT, TEX10, TEX14, TEX35, TFAM, TFAP2A, TFB1M, TFB2M, TFPT, TGFB1I1, THAP2, THAP6, THAP7, THUMPD3, THYN1, TIA1, TIAL1, TIMELESS, TIMM13, TLE1, TLN2, TMA16, TMEM216, TMEM67,
TMOD1, TMSB10, TMSB4X, TMSB4Y, TMT1A, TMX1, TNFAIP1, TNFAIP3, TNIK, TNNC1, TNRC6A, TNRC6B, TNS1, TNS4, TOE1, TOP1, TOP1MT, TOP2A, TOP2B, TOP3A, TOP3B, TOPBP1, TOPORS, TOR1A, TP53,
TP53BP1, TPGS1, TPM1, TPM3, TPM4, TPR, TPX2, TRA2A, TRADD, TRAF4, TRAF5, TRAF6, TRAIP, TRAP1, TREX1, TRIB2, TRIM21, TRIM29, TRIM36, TRIM41, TRIM5, TRIM67, TRIM68, TRIM71, TRIM9,
TRIOBP, TRIP10, TRIP11, TRIP6, TRMT10A, TRMT10C, TRPA1, TRPC4, TRPV4, TSC2, TSEN15, TSEN2, TSEN34, TSEN54, TSG101, TSKS, TSPYL1, TSPYL2, TSR1, TSSK2, TTBK2, TTC17, TTC19, TTC21B, TTC28,
TTC8, TTF1, TTI2, TTK, TTLL11, TTLL3, TTLL4, TTLL5, TTLL7, TTN, TUBA1A, TUBB, TUBB4B, TUBD1, TUBG1, TUBG2, TUBGCP2, TUBGCP3, TUBGCP4, TUBGCP5, TUBGCP6, TUFM, TULP3, TUT1, TUT4,
TWF1, TWF2, TWNK, TXN2, TXNDC2, TXNDC9, TXNRD1, TYK2, TYMS, UACA, UBA52, UBE2A, UBE2B, UBE2K, UBLCP1, UBR4, UBTF, UBXN11, UBXN6, UHMK1, UNC119, UPF1, UQCC2, URB1, URB2,
USH1C, USH1G, USH2A, USO1, USP2, USP20, USP28, USP33, USP36, USP44, UTP11, UTP14A, UTP14C, UTP15, UTP18, UTP20, UTP23, UTP25, UTP3, UTP4, UTP6, UTRN, UVSSA, UXT, VAPA,
VASP, VCAM1, VCL, VCP, VCX, VCX3A, VCX3B, VDAC1, VDAC2, VHL, VILL, VIM, VPS25, VPS37A, VPS41, VPS4A, VPS4B, VRK1, WAPL, WAS, WASF1, WASF2, WASF3, WASHC1, WASHC3,
WASL, WBP2NL, WDPCP, WDR1, WDR11, WDR12, WDR19, WDR3, WDR33, WDR35, WDR36, WDR43, WDR46, WDR55, WDR74, WDR75, WIPF1, WIPF2, WIPI1, WRAP73, WRN, WT1, WTAP, WTIP, XPC,
XPO1, XPO6, XRCC2, XRCC4, XRCC5, XRCC6, XRN1, XRN2, YBX1, YBX2, YEATS2, YEATS4, YPEL2, YPEL3, YPEL4, YTHDF2, ZBED1, ZBED6, ZBTB16, ZBTB18, ZBTB32, ZBTB33, ZC3H12D, ZC3H14, ZC3H15,
ZCCHC17, ZCCHC7, ZDHHC7, ZFHX3, ZFP36, ZFR, ZFYVE19, ZFYVE26, ZMAT3, ZMYM4, ZMYND11, ZNF106, ZNF12, ZNF146, ZNF174, ZNF175, ZNF185, ZNF207, ZNF263, ZNF268, ZNF274, ZNF322, ZNF346, ZNF385A, ZNF415,
ZNF506, ZNF593, ZNF622, ZNF655, ZNF687, ZNF74, ZNF750, ZPR1, ZW10, ZWILCH, ZWINT, ZZZ3
